GO term: glycerol biosynthetic process
Species: Rattus norvegicus
Database: Gene Ontology annotations
Description: The chemical reactions and pathways resulting in the formation of glycerol, 1,2,3-propanetriol, a sweet, hygroscopic, viscous liquid, widely distributed in nature as a constituent of many lipids.
Identifier: GO:0006114
Synonyms: glycerol anabolism; glycerol biosynthesis; glycerol formation; glycerol synthesis
Parent terms: is a glycerol metabolic process; is a alditol biosynthetic process
Aspect: biological process
Evidence codes: IDA direct assay; IEA electronic annotation; ISO sequence orthology

Genes annotated directly (4):
- Got1 (glutamic-oxaloacetic transaminase 1): acts upstream of or within, ISO | involved in, IDA PMID:17545671; IEA
- Lep (leptin): involved in, IDA PMID:21068181
- Pck1 (phosphoenolpyruvate carboxykinase 1): acts upstream of or within, ISO | involved in, IDA PMID:4186849
- Pgp (phosphoglycolate phosphatase): involved in, IDA PMID:26755581; IEA; ISO
